# 8-oxo-dGDP phosphatase activity

Organism: Schizosaccharomyces pombe
Source: Gene Ontology annotations
Aspect: molecular function
Evidence codes: IDA direct assay; IEA electronic annotation

Catalysis of the reaction 8-oxo-dGDP + H2O = 8-oxo-dGMP + phosphate.

Genes annotated directly (1):
- tnr3 (thiamine diphosphokinase Tnr3/ Nudix hydrolase fusion protein): enables, IDA PMID:23834287; IEA

Identifier: GO:0044715
Parent terms: is a nucleoside diphosphate phosphatase activity
